Pickpocket ion channels (PPK)
Drosophila melanogaster, FlyBase gene groups

Identifier: FBgg0000201
Parent terms: subgroup of Sodium channel subunits (NAC)

Members (31):
Nach, ppk, ppk10, ppk11, ppk12, ppk13, ppk14, ppk15, ppk16, ppk17, ppk18, ppk19, ppk20, ppk21, ppk22, ppk23, ppk24, ppk25, ppk26, ppk27, ppk28, ppk29, ppk3, ppk30, ppk31,
ppk5, ppk6, ppk7, ppk8, ppk9, rpk
